Organism: Aspergillus nidulans FGSC A4
Source: Gene Ontology annotations
Aspect: molecular function
Evidence codes: IEA electronic annotation

Genes annotated directly (1):
- ANIA_05012 (uncharacterized protein): enables, IEA

GO term: fructan beta-fructosidase activity
Catalysis of the hydrolysis of terminal, non-reducing 2,1- and 2,6-linked beta-D-fructofuranose residues in fructans.
Identifier: GO:0051669
Synonyms: exo-beta-D-fructosidase activity; exo-beta-fructosidase activity; fructan b-fructosidase activity; fructan exohydrolase activity; polysaccharide beta-fructofuranosidase activity
Parent terms: is a hydrolase activity, hydrolyzing O-glycosyl compounds
